microRNA set: GGCUACU
Species: Rattus norvegicus
Database: miEAA, miRBase Seed family mature

microRNAs (1):
- rno-miR-138-1-3p
